MSC (musculin)
Homo sapiens, ChEA3 tissue library, heart

Content: genes co-expressed with the factor in samples of this tissue

Co-expressed genes (299):
ANXA1, CMKLR2, NGF, MICAL2, FGF2, LURAP1L, MYH9, STC2, ARHGEF2, SLFN5, TNFRSF10B, IL1A, SERPINE1, CCK, GDF15, AC098614.2, TRIM25, RP11-564D11.3, AFAP1, ASB1, OR2W3, ABCA1, AC004231.7, LRRC71, IGFBP1,
SLC7A11, CCN2, TRIB3, ERFE, ISCA1P4, IL1B, SERPINA9, CDKN1A, CFAP300, DDR2, GSDME, CYP24A1, CSGALNACT2, QSOX1, HSPA5, ANKRD26P1, RP11-339B21.8, ERN1, CDC42EP2, SGTB, DAGLB, PPP1R18, THEM5, RP11-163O19.8, AXL,
KISS1, TPBG, AHRR, FRMD6, PAPPA2, PXDN, FBN1, SDHDP6, SERINC2, CTD-2228K2.1, RP11-1166P10.1, ANGPTL4, LINC00933, FOXL2, DDIT3, ASNSP1, EDA2R, RXFP4, GPRC5A, RAB36, FAM24B, GDNF, SESN2, MAP1LC3B, LOXL2,
ADM2, SERPINB8, SLC7A5, SH3RF1, LRRN4CL, PRR15, COL8A1, SPATA9, PTX3, GTPBP2, RTN4, GCKR, PSMD4P1, CHIC2, CTD-3199J23.6, COL4A2, CBLN3, TCEA1, CDC42EP1, ATP8B1, RUSC2, SPOCK1, PNLDC1, TRPA1, RP11-443P15.2,
IFNWP19, WARS1, SLC3A2, TXNRD1, TNFRSF10D, PNMA2, ANKRD13A, LGALS1, UBE2Z, SLAMF9, ITGB1, GGN, CD44, OSCAR, IFI16, RND3, TICAM1, SBDSP1, IGF2R, ALCAM, PKD2, DKK1, DAW1, VAX2, TSSK5P,
XPC, SEMA3C, TOX2, NRBF2, ELOVL1, PVR, ESYT1, TSSK6, TNFAIP6, MT2A, NMI, RP11-187C18.3, HSD17B1P1, BDNF, IGFBP3, FST, DOK1, FAS, DMGDH, MYC, SH3BGRL3, NIPAL3, AMOTL2, KCTD16, ITGA2,
TBX19, ATP10D, YY2, PLK3, TRAM2, ARL14EPL, TWF1, SLC9D1, PRKCA, PXDC1, CYTH3, RP11-573D15.1, LXN, NTM, FYN, TNFRSF12A, MMP14, RP11-420L9.2, FAM167A, SLC6A4, LRP1, ALDH1A3, RP11-603B24.2, NTN4, EDIL3,
SLC66A1LP, RPLP1P6, RPL13AP20, SYT1, LRP10, ITGA3, COMT, SPSB1, SPRED3, NT5E, ANXA5, PTGIS, EVA1A, RP11-673E1.3, KIRREL3, HMGB1P31, PLCXD2, IFNE, CERCAM, TIMP2, MEX3B, RAPH1, FNBP1, SLC25A43, TRAV30,
GBP3, P4HB, XPO6, RPL9P29, CLCF1, HEG1, COL1A1, SRPRA, CARS1, STX1A, SLC35B3, RBMXP4, SLC29A3, SMAD3, ACVR1, EDEM1, EGFR, CNOT6LP1, RP11-33O4.2, FAM194C, TBC1D2, SHISAL1, GNG12, FN1, IRAK1,
KRT33B, SRXN1, CLSTN1, PIGV, RBCK1, RP11-111F5.2, MTX1LP, ANXA2, PHLDA1, ASAP2, RRM2B, SEC61A1, SGPP1, PI4K2A, AK8, RP5-874C20.7, RP11-295K3.1, LIMA1, AP4E1, TOR1A, SLC12A8, LOXL3, CNST, MYEOV, PSG5,
JOSD1, ZNF804A, E2F7, ASPDH, SLC35F6, KRT7, PLOD1, ULBP1, GPER1, SNX33, LRRC15, BTBD19, EMP3, LAMP3, FANK1, BPGM, RNF6, ALDH1L2, RAP1GDS1, GARS1, ABHD4, PDZPH1P, KRT86, PLOD3, RASA1,
MAP1LC3B2, RUNX1, PAPPA, SARS1, IL24, CEP170B, SEL1L3, ABL1, GBA1, MYOF, TSPO, TMEM217, CTIF, RALA, ADPRM, ABC13-48559800H2.1, LINC02693, SMKR1, RP11-686D22.3, GKN2, OLAH, EXT1, ADAM9, RBM43
